Organism: Homo sapiens
Source: Enrichr library PhenGenI Association 2021
Set type: genes mapped to variants associated with a trait
Resource: https://www.ncbi.nlm.nih.gov/gap/phegeni

Genes (29):
- MGST2 (microsomal glutathione S-transferase 2)
- LHX5 (LIM homeobox 5)
- LINC00314 (long independently transcribed non-coding RNA 314)
- TAF1A (TATA-box binding protein associated factor, RNA polymerase I subunit A)
- FTH1P24 (ferritin heavy chain 1 pseudogene 24)
- SOX5 (SRY-box transcription factor 5)
- MIR302F (microRNA 302f)
- FIGNL2 (fidgetin like 2)
- ABCG2 (ATP binding cassette subfamily G member 2 (JR blood group))
- HSPA9P2 (heat shock protein family A (Hsp70) member 9 pseudogene 2)
- LOC101928394
- LINC01234 (long independently transcribed non-coding RNA 1234)
- THBS4 (thrombospondin 4)
- SH3BGRL2 (SH3 domain binding glutamate rich protein like 2)
- RPL7P61 (ribosomal protein L7 pseudogene 61)
- LINC01082 (long independently transcribed non-coding RNA 1082)
- OPRL1 (opioid related nociceptin receptor 1)
- FIGN (fidgetin, microtubule severing factor)
- MIA3 (MIA SH3 domain ER export factor 3)
- ANKRD33 (ankyrin repeat domain 33)
- NKAIN2 (sodium/potassium transporting ATPase interacting 2)
- KCNQ3 (potassium voltage-gated channel subfamily Q member 3)
- NCALD (neurocalcin delta)
- LINC00113 (long independently transcribed non-coding RNA 113)
- MIR6774 (microRNA 6774)
- FNBP1 (formin binding protein 1)
- MTX3 (metaxin 3)
- CPA3 (carboxypeptidase A3)
- NBAS (NBAS subunit of NRZ tethering complex)

Gene list: Dietary Fats
